axonemal dynein complex
Gallus gallus, Gene Ontology annotations

A dynein complex found in eukaryotic cilia and flagella; the motor domain heads interact with adjacent microtubules to generate a sliding force which is converted to a bending motion.

Identifier: GO:0005858
Parent terms: is a dynein complex; part of axoneme
Child terms with annotated genes: inner dynein arm (4); outer dynein arm (9)
Aspect: cellular component
Evidence codes: IBA biological aspect of ancestor; IEA electronic annotation

Genes annotated directly (1):
- WDR78 (WD repeat domain 78): part of, IBA; IEA

Genes annotated directly: part of, IEA (7):
- DNAH7 (dynein axonemal heavy chain 7)
- DNAH1 (dynein axonemal heavy chain 1)
- DNAH5 (dynein axonemal heavy chain 5)
- WDR63 (WD repeat domain 63)
- DNAH12 (dynein, axonemal, heavy chain 12)
- DRC1 (dynein regulatory complex subunit 1)
- CCDC65 (coiled-coil domain containing 65)

Further genes annotated to more specific terms (8):
CCDC103 DNAH17 DNAH5L DNAI2 DYNC1I2 DNAI1 NME8 DNAH8
